GO0008542 visual learning
Homo sapiens, miEAA, miRWalk GO mature

microRNAs (76):
hsa-let-7a-5p, hsa-let-7b-5p, hsa-let-7c-5p, hsa-let-7d, hsa-let-7d-5p, hsa-let-7e-5p, hsa-let-7g-5p, hsa-miR-100-5p, hsa-miR-101-3p, hsa-miR-106a-5p, hsa-miR-106b-3p, hsa-miR-106b-5p, hsa-miR-107, hsa-miR-10a-5p, hsa-miR-10b-5p, hsa-miR-122-5p, hsa-miR-124-3p, hsa-miR-125b-5p, hsa-miR-126-3p, hsa-miR-1260b, hsa-miR-128-3p, hsa-miR-130a-3p, hsa-miR-138-5p, hsa-miR-143-3p, hsa-miR-145-5p,
hsa-miR-148b-3p, hsa-miR-155-5p, hsa-miR-15a-5p, hsa-miR-16-5p, hsa-miR-17-5p, hsa-miR-181a-5p, hsa-miR-181c-5p, hsa-miR-181d-5p, hsa-miR-18a-3p, hsa-miR-18a-5p, hsa-miR-193b-3p, hsa-miR-195-5p, hsa-miR-196a-5p, hsa-miR-199a-3p, hsa-miR-199a-5p, hsa-miR-199b-5p, hsa-miR-19a-3p, hsa-miR-20a-3p, hsa-miR-20a-5p, hsa-miR-20b-5p, hsa-miR-212-3p, hsa-miR-217-5p, hsa-miR-222-3p, hsa-miR-26b-5p, hsa-miR-29c-3p,
hsa-miR-32-5p, hsa-miR-324-5p, hsa-miR-328-3p, hsa-miR-331-3p, hsa-miR-335-5p, hsa-miR-33a-5p, hsa-miR-3620-3p, hsa-miR-370-3p, hsa-miR-421, hsa-miR-423-3p, hsa-miR-424-5p, hsa-miR-425-3p, hsa-miR-484, hsa-miR-500a-5p, hsa-miR-504-5p, hsa-miR-519c-3p, hsa-miR-520c-3p, hsa-miR-532-3p, hsa-miR-615-3p, hsa-miR-622, hsa-miR-802, hsa-miR-877-3p, hsa-miR-92a-3p, hsa-miR-92b-3p, hsa-miR-96-5p,
hsa-miR-98-5p
